Set: rhoh
Organism: Homo sapiens
Source: Harmonizome dataset GeneRIF Biological Term Annotations
Set type: biological term
Association: gene-biological term associations from literature-supported statements describing functions of genes
Measurement: association by literature curation
ras homolog family member H. The protein encoded by this gene is a member of the Ras superfamily of guanosine triphosphate (GTP)-metabolizing enzymes. The encoded protein is expressed in hematopoietic cells, where it functions as a negative regulator of cell growth and survival. This gene may be hypermutated or misexpressed in leukemias and lymphomas. Chromosomal translocations in non-Hodgkin's lymphoma occur between this locus and B-cell CLL/lymphoma 6 (BCL6) on chromosome 3, leading to the production of fusion transcripts. Alternative splicing in the 5' untranslated region results in multiple transcript variants that encode the same protein. [provided by RefSeq, May 2013] (NCBI Entrez Gene Database, 399)

Genes (4):
IL3, JUND, RAC2, RHOH
